# regulation of dendrite development

Organism: Gallus gallus
Source: Gene Ontology annotations
Aspect: biological process
Evidence codes: IBA biological aspect of ancestor; IEA electronic annotation

Any process that modulates the frequency, rate or extent of dendrite development.

Genes annotated directly (4):
- CAMSAP2 (calmodulin regulated spectrin associated protein family member 2): involved in, IEA
- RAB17 (RAB17, member RAS oncogene family): involved in, IEA
- CSMD3 (CUB and Sushi multiple domains 3): involved in, IEA
- SEZ6 (seizure related 6 homolog): involved in, IBA

Further genes annotated to more specific terms (33):
CUX2, SDC2, KNDC1, DAB2IP, PAFAH1B1, TNIK, RAPGEF2, BMP7, SARM1, ADGRB3, NEDD4L, ANKRD27, COBL, LZTS1, CAPRIN2, OBSL1, EFHC2, HECW1, RELN, PACSIN1, NEDD4, SS18L1, HECW2, BMP5, RAP2A,
FBXW8, BCL11A, GORASP1, DBN1, ALK, KIAA0319, SEMA4D, RAB21

Identifier: GO:0050773
Parent terms: is a regulation of neuron projection development; is a regulation of developmental process
Regulates: regulates dendrite development
Child terms with annotated genes: regulation of dendrite morphogenesis (25); positive regulation of dendrite development (6); negative regulation of dendrite development (2)
